Disease: hereditary arterial and articular multiple calcification syndrome
Species: Xenopus laevis
Database: Alliance of Genome Resources disease annotations
Description: A syndrome characterized by adult onset of calcification of arteries in the lower extremities and of the hand and foot capsule joints that has material basis in homozygous or compound heterozygous mutation in the NT5E gene on chromosome 6q14.3.
Identifier: DOID:0111582
Synonyms: ACDC; arterial calcification and distal joint calcification; arterial calcification due to CD73 deficiency; arterial calcification due to deficiency of CD73; calcification of joints and arteries; CALJA
Parent terms: is a autosomal recessive disease; is a vascular disease; is a calcinosis; is a syndrome; is a arthropathy
Evidence codes: IEA electronic annotation

Associated genes (8):
- tnfrsf11b.L (tumor necrosis factor receptor superfamily member 11b L homeolog): marker via orthology, IEA based on TNFRSF11B (Hsa)
- tnfrsf11b.S (tumor necrosis factor receptor superfamily member 11b S homeolog): marker via orthology, IEA based on TNFRSF11B (Hsa)
- gsn.L (gelsolin L homeolog): marker via orthology, IEA based on GSN (Hsa)
- nt5e.L (5'-nucleotidase, ecto (CD73) L homeolog): implicated via orthology, IEA based on NT5E (Hsa)
- phactr1.S (phosphatase and actin regulator 1 S homeolog): implicated via orthology, IEA based on PHACTR1 (Hsa)
- nt5e.S (5'-nucleotidase, ecto (CD73) S homeolog): implicated via orthology, IEA based on NT5E (Hsa)
- phactr1.L (phosphatase and actin regulator 1 L homeolog): implicated via orthology, IEA based on PHACTR1 (Hsa)
- gsn.S (gelsolin S homeolog): marker via orthology, IEA based on GSN (Hsa)
